poor suck
Homo sapiens, Harmonizome dataset HPO Gene-Disease Associations

An inadequate sucking reflex, resulting in the difficult of newborns to be breast-fed. (Human Phenotype Ontology, HP_0002033)

Link: http://compbio.charite.de/hpoweb/showterm?id=HP:0002033
Set type: phenotype
Association: gene-phenotype associations by mapping disease genes to disease phenotypes
Measurement: association by data aggregation

Genes (15):
- HRAS (HRas proto-oncogene, GTPase)
- SNRPN (small nuclear ribonucleoprotein polypeptide N)
- ABCD3 (ATP binding cassette subfamily D member 3)
- NDN (necdin, MAGE family member)
- DHCR7 (7-dehydrocholesterol reductase)
- TSEN54 (tRNA splicing endonuclease subunit 54)
- CHRND (cholinergic receptor nicotinic delta subunit)
- PEX5 (peroxisomal biogenesis factor 5)
- CHRNA1 (cholinergic receptor nicotinic alpha 1 subunit)
- CHRNE (cholinergic receptor nicotinic epsilon subunit)
- CHAT (choline O-acetyltransferase)
- PQBP1 (polyglutamine binding protein 1)
- PTS (6-pyruvoyltetrahydropterin synthase)
- RARS2 (arginyl-tRNA synthetase 2, mitochondrial)
- CNTN1 (contactin 1)
